Relations of Homo sapiens SMO in curated interaction databases, through Pathway Commons

SMO interacts with ARRB1 (IntAct) [PMID 23877428]; ARRB2 (BIND/IntAct) [PMID 15618519, 16908539, 23877428]; ARV1 (IntAct/BioGRID) [PMID 28298427]; BCL6 (IntAct/BioGRID) [PMID 16147992]; C18orf32 (IntAct/BioGRID) [PMID 28298427]; C1QA (BIND) [PMID 15618519]; C3orf52 (BioGRID) [PMID 33961781]; C4orf3 (IntAct/BioGRID) [PMID 28298427]; CHRNA4 (BioGRID) [PMID 33961781]; CLGN (BioGRID) [PMID 33961781]; EMC10 (IntAct/BioGRID) [PMID 28298427]; ENTREP3 (IntAct/BioGRID) [PMID 28514442]; FKBP8 (IntAct/BioGRID) [PMID 28298427]; GABARAPL2 (IntAct/BioGRID) [PMID 28298427]; GABBR1 (IntAct/BioGRID) [PMID 28298427]; GNAI1 (IntAct/BioGRID) [PMID 31168089]; GNB1 (IntAct/BioGRID) [PMID 31168089]; GNG2 (IntAct) [PMID 31168089]; GNGT1 (BioGRID) [PMID 31168089]; GRK2 (BioGRID) [PMID 31253779]; HERC4 (BioGRID) [PMID 31010679]; HMGN4 (IntAct/BioGRID) [PMID 28298427]; HMOX1 (IntAct/BioGRID) [PMID 28298427]; HMOX2 (IntAct/BioGRID) [PMID 28298427]; ILK (IntAct) [PMID 23877428].
SMO interacts with ITGB1BP1 (IntAct/BioGRID) [PMID 28298427]; JPH3 (IntAct/BioGRID) [PMID 28298427]; KCNJ2 (IntAct) [PMID 32541000]; LEPROT (IntAct/BioGRID) [PMID 28298427]; MYC (BIND) [PMID 12808131]; NDFIP1 (IntAct/BioGRID) [PMID 28298427]; NEDD4 (BioGRID) [PMID 23106887]; NGEF (IntAct/BioGRID) [PMID 28298427]; NIPA1 (IntAct/BioGRID) [PMID 28298427]; OR10H2 (BioGRID) [PMID 33961781]; PLPP7 (IntAct/BioGRID) [PMID 28298427]; PTCH1 (IntAct/BioGRID/HPRD) [PMID 8906787, 9811851, 11278759, 19561609]; PTCH2 (BioGRID/HPRD) [PMID 9811851]; RAB11A (BioGRID) [PMID 34079125]; RPN2 (IntAct/BioGRID) [PMID 28298427]; RPS27A (IntAct) [PMID 22253573]; S1PR5 (IntAct/BioGRID) [PMID 28298427]; SCN4A (BioGRID) [PMID 33961781]; SLC41A3 (IntAct/BioGRID) [PMID 28298427]; SSPN (IntAct/BioGRID) [PMID 28298427]; STX7 (BioGRID) [PMID 34079125]; TIMMDC1 (IntAct/BioGRID) [PMID 28298427]; TMCC2 (IntAct/BioGRID) [PMID 28298427]; TSPAN7 (IntAct/BioGRID) [PMID 28298427]; TTYH1 (BioGRID) [PMID 33961781].
SMO interacts with UBA52 (IntAct) [PMID 22253573]; UBB (IntAct) [PMID 22253573]; UBC (IntAct) [PMID 22253573]; WLS (IntAct/BioGRID) [PMID 28298427].